# neuroblast NB5-4

Organism: Drosophila melanogaster
Source: Alliance of Genome Resources curated wild-type expression

Neuroblast that most frequently delaminates at S4 (Schmid et al., 1997). In the embryo, one of these cells can be found in each hemisegment from S3-A10 (Birkholz et al., 2013; Urbach et al., 2016). In the larva, it resumes proliferation in all thoracic segments (Lacin and Truman, 2016) and in the male abdominal 9 neuromere (Birkholz et al., 2013). The neurons that develop from this neuroblast after larval hatching form postembryonic lineage 22 (Lacin and Truman, 2016).

Genes expressed here (8):
- B-H1 (BarH1): (larval stage, immunohistochemistry) PMID:26975248; (embryonic stage, immunohistochemistry) PMID:26975248
- B-H2 (BarH2): (larval stage, immunohistochemistry) PMID:26975248; (embryonic stage, immunohistochemistry) PMID:26975248
- Dr (Drop): (embryonic stage, immunohistochemistry) PMID:26975248; (embryonic stage 11, in situ reporter) PMID:9272951; 4 more
- gsb-n (gooseberry-neuro): (embryonic stage 11, immunohistochemistry) PMID:18493305
- hkb (huckebein): (embryonic stage 11, immunohistochemistry) PMID:9056782; (embryonic stage 11, in situ reporter) PMID:1295739; 2 more
- klu (klumpfuss): (embryonic stage 11, immunohistochemistry) PMID:9192868
- svp (seven up): (embryonic stage 11, in situ reporter) PMID:1295739
- wg (wingless): (embryonic stage 11, protein expression) PMID:1295739

Identifier: FBbt:00001416
Synonyms: lineage 22 neuroblast; lineage NB5-4 neuroblast; NB 22; neuroblast 22; neuroblast NB5-4
Parent terms: is a stage 4 neuroblast; is a segmentally-repeated neuroblast
